microRNA set: RP5-1129J21.3
Species: Homo sapiens
Database: miEAA, NPInter mature

microRNAs (5):
- hsa-miR-106a-3p
- hsa-miR-33a-3p
- hsa-miR-33b-3p
- hsa-miR-340-5p
- hsa-miR-410-3p
